Organism: Homo sapiens
Source: Enrichr library DisGeNET
Set type: genes associated with a disease
Resource: https://www.disgenet.org

Genes (238):
GFRA1, SARDH, MT-CO2, TMEM11, TWIST1, EGF, TPO, AGBL2, HSPA4, HSP90AA1, MAP1LC3B, TNFSF10, RNF139, DGCR8, ALK, PDCD4, NXT1, EGFR, EML4, MT-CO1, DCTN3, CALM1, SPRY1, MAP2K7, TG,
LIF, MSH2, VEGFC, CST6, TP53, PRL, MIR375, SRC, ZNF22, CEACAM1, CCK, JUNB, SHH, RAF1, JUND, YAP1, MYC, ID1, KRT19, KRT20, GLI2, PPP1R13L, PIK3CD, RREB1, CXCR4,
CEACAM3, CDKN1B, CST2, LMNA, TCO, MEA1, NTRK1, BRAF, PTGS1, GRAP2, RET, NANOS2, PIK3CG, MT1A, CDK15, SDHB, CDKN2A, MOS, PIK3CB, IL12A, DHDDS, CDK5R1, SPP1, MTOR, MET,
HRAS, RPIA, CDK16, VEGFA, PTPRF, PCNA, CHP1, AKT1, FLT4, MEN1, CHL1, CTAG1B, VTRNA2-1, CASR, MNAT1, PTH, CTAG1A, FUT4, RAMP1, SLC25A16, MIR455, CALCB, RXFP2, STAT3, ANXA1,
XPO5, FOS, BCL2, BDNF, PROM1, ESR1, PNP, GFRA3, MAP3K14, S100A12, NDRG2, NOS2, ESR2, SLC5A5, PHB2, AQP4, PBK, DYNC1H1, SLC31A2, FLT1, SST, CASP3, CBR1, JUN, PAX9,
PAX5, SDS, GLB1, CEACAM5, KDR, EPHB2, PTCH1, MIR10A, BIRC5, RBP3, VHL, NOTCH3, ATF4, GOT2, SUB1, GHRL, TFF1, CDCA5, TGFB1, CXCL12, ERBB2, TYMP, PIK3CA, PRKACG, GDF1,
MDM2, ACKR3, TK1, UPK3B, RXFP1, GCHFR, BECN1, GAST, ATF1, MIR21, GDNF, HNRNPA3, TNC, CHPT1, CAT, CALCA, CALM2, CDKN2B, KRAS, ASCL1, TERT, MRPL28, ALCAM, SYP, HIF1A,
TSC1, IAPP, TSHR, AQP3, MYCN, SDHC, EDNRB, NAT2, APRT, GSTP1, MIR224, DCK, RNASE3, HSPA9, ICAM1, RNH1, TLK1, SSTR2, CCKBR, PPP3CA, CALM3, MALAT1, ABCG2, CEACAM7, LIAT1,
IL2, CALCR, PTGS2, CST5, CDK5, MIB1, TSE2, IFI16, CILK1, NOTCH1, MAPK1, SOAT1, HABP2, NME1, NKX2-1, PSG5, INSL3, SHC3, SMYD3, EZH2, SDHD, GRB2, POMC, CHGA, ZHX2,
GRP, FCN2, PSG2, HNRNPA3P1, NOTCH2, MIR183, CYP1A2, FOSB, PROX1, KIT, NMTC1, TGFA, PDGFRB

Set: Medullary carcinoma of thyroid
